Organism: Drosophila melanogaster
Source: FlyEnrichr library GO Biological Process GeneRIF Predicted zscore
Set type: genes predicted for the term from their co-expression with genes already linked to it

Genes (36):
Cenp-C, Mcm10, Cdk2, Klp67A, yem, Girdin, elg1, Larp7, Grip71, mu2, Acf, CycD, dup, spd-2, phr6-4, Ada2b, dco, Sas-4, nopo, nito, msl-1, lok, srl, PolD1, Set8,
gwl, asp, rig, CycE, ADD1, CoRest, mus101, Marcal1, CycA, Mps1, Mcm2

Gene list: male meiosis chromosome segregation (GO:0007060)
